# positive regulation of mitotic sister chromatid biorientation

Organism: Candida parapsilosis CDC317
Source: Gene Ontology annotations
Aspect: biological process
Evidence codes: IEA electronic annotation

Any process that activates or increases the frequency, rate or extent of mitotic sister chromatid biorientation, the mitotic cell cycle process in which sister chromatids establish stable, end-on attachments to the plus ends of microtubules emanating from opposite spindle poles, oriented such that separation can proceed.

Genes annotated directly: acts upstream of or within, IEA (5):
- CDC14 (phosphoprotein phosphatase)
- CDC28 (cyclin-dependent serine/threonine-protein kinase)
- CDC5 (polo kinase)
- CLB2 (B-type cyclin)
- IPL1 (aurora kinase)

Identifier: GO:0140429
Parent terms: is a response to mitotic cell cycle spindle assembly checkpoint signaling; is a repair of mitotic kinetochore microtubule attachment defect; is a positive regulation of attachment of mitotic spindle microtubules to kinetochore
Regulates: positively regulates mitotic sister chromatid biorientation
